Organism: Homo sapiens
Source: miEAA, NPInter mature

microRNAs (1):
hsa-miR-106a-3p

microRNA set: RP11-54H7.2
